increased thickness of the blastocoel roof
Xenopus laevis, Xenbase phenotype annotations

An increase in the thickness of the blastocoel roof.

Identifier: XPO:0103911
Synonyms: thickened blastocoel roof

Genes whose perturbation gives this phenotype (4):
- gpr4l.2.S (G protein-coupled receptor 4 like gene 2 S homeolog): mRNA injection PMID:26244992
- gpr4l.L (G protein-coupled receptor 4 like gene 1 L homeolog): mRNA injection PMID:26244992
- rhoa.L (ras homolog family member A L homeolog): mRNA injection PMID:26244992
- rhoa.S (ras homolog family member A S homeolog): mRNA injection PMID:26244992
